Organism: Candida parapsilosis CDC317
Source: Gene Ontology annotations
Aspect: cellular component
Evidence codes: IDA direct assay; IEA electronic annotation

Genes annotated directly (7):
- atp6 (ATP synthase subunit 6): located in, IDA PMID:1826652
- GDX1: located in, IDA PMID:21474535
- MNX2: located in, IDA PMID:21474535
- MTP1: located in, IDA PMID:10085128
- OCT1: located in, IDA PMID:27707801; IDA PMID:34089318
- OSC1: located in, IDA PMID:27707801
- SFC1 (Sfc1p): located in, IDA PMID:27707801

Genes annotated directly: located in, IEA (44):
NUC1, ATM1, CPAR2_212030, CPAR2_208780, SSC1, DNM1, COQ5, CPAR2_303330, CPAR2_603400, RPO41, ACO2, ISA2, SUV3, MMD1, COQ4, ARG5,6, CPAR2_107920, CPAR2_603150, MDL1, CPAR2_301720, CPAR2_107930, CPAR2_600370, ARG3, PET100, URA1,
CPAR2_105160, CPAR2_304320, GLR1, CPAR2_200610, PSD1, COQ6, LYS4, CPAR2_800380, CPAR2_701010, CPAR2_200840, ACO1, CYC3, CPAR2_406270, CPAR2_704260, CYT2, CPAR2_301230, PET127, CPAR2_302800, CPAR2_106010

Further genes annotated to more specific terms (32):
BAT21, cox2, COX4, CPAR2_101570, CPAR2_104740, CPAR2_108460, CPAR2_109260, CPAR2_200030, CPAR2_200190, CPAR2_200420, CPAR2_205600, CPAR2_211490, CPAR2_403720, CPAR2_405130, CPAR2_407590, CPAR2_701740, CPAR2_801940, CPAR2_804530, GCF1, HOG1, HSP60, IFM1, LAT1, MGM101, MIP1,
MNP1, MRPL4, MSS51, PEL1, RIP1, SDH4, TOM40

GO term: mitochondrion
A semiautonomous, self replicating organelle that occurs in varying numbers, shapes, and sizes in the cytoplasm of virtually all eukaryotic cells. It is notably the site of tissue respiration.
Identifier: GO:0005739
Synonyms: mitochondria
Parent terms: is a intracellular membrane-bounded organelle; part of cytoplasm
Child terms with annotated genes: mitochondrial envelope (23); mitochondrial matrix (12); mitochondrial protein-containing complex (3)
